structural constituent of chromatin
Gallus gallus, Gene Ontology annotations

The action of a molecule that contributes to the structural integrity of chromatin.

Identifier: GO:0030527
Parent terms: is a structural molecule activity
Aspect: molecular function
Evidence codes: IBA biological aspect of ancestor; IEA electronic annotation; IMP mutant phenotype

Genes annotated directly (1):
- H1-0 (H1.0 H5 linker histone): enables, IMP PMID:2181148; IEA

Genes annotated directly: enables, IEA; IBA (26):
- H2A2BL (H2A histone 2BL)
- F1P5G5
- H3-3B (H3.3 variant histone B)
- H2BC35 (H2B clustered histone 35)
- H4C37 (H4 clustered histone 37)
- HIST1H2B5L (histone cluster 1, H2B-V-like (similar to human histone cluster 1, class H2B genes))
- H2B-VII
- H2AX (H2A.X variant histone)
- A0A8V0YF45
- H2BC38 (H2B clustered histone 38)
- A0A8V0YH91
- H2AZ1 (H2A.Z variant histone 1)
- H4C38 (H4 clustered histone 38)
- P35062
- A0A8V0YLZ9
- H3-3A (H3.3 variant histone A)
- P02263
- H2AC39 (H2A clustered histone 39)
- MACROH2A2 (macroH2A.2 histone)
- A0A8V0YDA5
- H2BK1 (H2B.K variant histone 1)
- H2AFYMACROH2A1 (macroH2A.1 histone)
- H2AFB2 (H2A histone FB2)
- H2B-I
- A0A8V0YVZ5
- H2AZ2 (H2A.Z variant histone 2)

Genes annotated directly: enables, IEA (12):
CENPA, H1-1L, H1-1R, H1-010, H1-01, A0A8V0X2J5, A0A8V0YNX2, P09987, H1-10, A0A8V0Y8Y5, H1-03, A0A8V0YP06
